UACC62 SKIN
Homo sapiens, Enrichr library Cancer Cell Line Encyclopedia

Set type: genes highly expressed in a cancer cell line relative to other lines
Resource: https://portals.broadinstitute.org/ccle/home

Genes (153):
TRPM8, PLA1A, PLEKHA4, TYR, CYP27A1, NPAS1, DMRT2, RNF175, SNAI1, ANKRD54, PCDHGA9, MYL10, LAMA4, TRIM9, PLXNB3, SNX1, GAS7, LOC150568, MDGA2, EGR3, PLP1, LOXL3, SERPINA3, EMILIN1, GAPDHS,
SOX6, BEND2, ALX1, CHST6, ASB4, SNRPB2, SCRG1, LINC00326, CERS1, ITGB3, SORCS1, S100B, PCDHB17P, MMP17, TRPM3, CUBN, SLC45A2, SPATS1, BIN3, LOC151534, H1-9P, ST8SIA5, OAF, UCN2, CIMAP1C,
BBS5, PI15, ACP3, ASPA, TNS2, LOC100506459, ABCA8, DAAM2, SLC18A1, HCCAT5, LRGUK, KCNA2, RXRG, TNFAIP6, BCAS3, SOX10, RLBP1, C8orf48, CHRNA6, CDH20, ST3GAL4, PCDHB3, COL9A1, TCN1, SDC3,
C10orf90, MGP, PMP2, ARHGAP5-AS1, MEGF10, LOC100505500, FARP2, ZNF280A, C1QTNF3, IL13RA2, VGF, EPHA3, PFKFB4, EGFEM1P, SOX5, LOC100505963, LOC100129662, TBX2, ROPN1, FOLH1, EGFLAM, CSPG4, LINC00189, H2AP, PCDHB6,
MGC14436, IL1RAPL1, SOD3, FAM167B, TBC1D16, PCDHB15, LOC645591, DNAH9, CPN1, BFSP1, ANKRD45, ITGA10, AKAP6, GHR, SLITRK2, POLR2F, LOC100506457, EXTL1, BIN3-IT1, MMP16, DNAI3, LOC100506154, APOLD1, ST8SIA1, FMOD,
CIRBP-AS1, NHEG1, TRIM51, UROC1, TNP1, C10orf53, C22orf23, ITIH5, CAPN3, LPL, MLANA, LRRK2, DCSTAMP, GDNF, SYTL5, ROBO2, S100A1, MRO, MRGPRX4, ANKS1A, ART3, FABP7, LOC286442, LOC731223, ZNF106,
P2RX7, TAF1C, INMT
